Disease: carotid stenosis
Species: Saccharomyces cerevisiae S288C
Database: Alliance of Genome Resources disease annotations
Description: Narrowing or stricture of any part of the CAROTID ARTERIES, most often due to atherosclerotic plaque formation. Ulcerations may form in atherosclerotic plaques and induce THROMBUS formation. Platelet or cholesterol emboli may arise from stenotic carotid lesions and induce a TRANSIENT ISCHEMIC ATTACK; CEREBROVASCULAR ACCIDENT; or temporary blindness (AMAUROSIS FUGAX). (From Adams et al., Principles of Neurology, 6th ed, pp 822-3)
Identifier: DOID:13001
Synonyms: Carotid Artery Narrowing; Carotid Artery Narrowings; Carotid Artery Plaque; Carotid Artery Plaques; Carotid Artery Stenoses; Carotid Artery Stenosis
Parent terms: is a carotid artery disease; is a Arterial Occlusive Diseases
Evidence codes: IEA electronic annotation

Associated genes (3):
- MET13 (methylenetetrahydrofolate reductase (NAD(P)H) MET13): implicated via orthology, IEA based on MTHFR (Hsa)
- FZO1 (mitofusin): implicated via orthology, IEA based on Mfn2 (Rno)
- MET12 (methylenetetrahydrofolate reductase (NAD(P)H) MET12): implicated via orthology, IEA based on MTHFR (Hsa)
